microRNA set: FIP1L1
Species: Homo sapiens
Database: miEAA, NPInter mature

microRNAs (13):
- hsa-miR-1271-5p
- hsa-miR-138-2-3p
- hsa-miR-182-3p
- hsa-miR-185-3p
- hsa-miR-2110
- hsa-miR-3153
- hsa-miR-34a-3p
- hsa-miR-34c-3p
- hsa-miR-449a
- hsa-miR-449b-3p
- hsa-miR-633
- hsa-miR-877-3p
- hsa-miR-96-3p
